Organism: Homo sapiens
Source: MSigDB 2026.2.Hs, WikiPathways

Members (93):
- ACACA (acetyl-CoA carboxylase alpha)
- AKT1 (AKT serine/threonine kinase 1)
- ARRB1 (arrestin beta 1)
- ARRB2 (arrestin beta 2)
- BCL2 (BCL2 apoptosis regulator)
- BRAF (B-Raf proto-oncogene, serine/threonine kinase)
- CACNA1H (calcium voltage-gated channel subunit alpha1 H)
- CAMK2A (calcium/calmodulin dependent protein kinase II alpha)
- CASP12 (caspase 12 (gene/pseudogene))
- CASP3 (caspase 3)
- CASP9 (caspase 9)
- CREB1 (cAMP responsive element binding protein 1)
- CRH (corticotropin releasing hormone)
- CRHBP (corticotropin releasing hormone binding protein)
- CRHR1 (corticotropin releasing hormone receptor 1)
- CRHR2 (corticotropin releasing hormone receptor 2)
- CTNNB1 (catenin beta 1)
- CXCL8 (C-X-C motif chemokine ligand 8)
- CYP11A1 (cytochrome P450 family 11 subfamily A member 1)
- CYP11B1 (cytochrome P450 family 11 subfamily B member 1)
- CYP21A2 (cytochrome P450 family 21 subfamily A member 2)
- ECE1 (endothelin converting enzyme 1)
- ELK1 (ETS transcription factor ELK1)
- ERN1 (endoplasmic reticulum to nucleus signaling 1)
- FOS (Fos proto-oncogene, AP-1 transcription factor subunit)
- FOSB (FosB proto-oncogene, AP-1 transcription factor subunit)
- FOSL1 (FOS like 1, AP-1 transcription factor subunit)
- FOSL2 (FOS like 2, AP-1 transcription factor subunit)
- GJA1 (gap junction protein alpha 1)
- GNA11 (G protein subunit alpha 11)
- GNAI1 (G protein subunit alpha i1)
- GNAI2 (G protein subunit alpha i2)
- GNAO1 (G protein subunit alpha o1)
- GNAQ (G protein subunit alpha q)
- GNAS (GNAS complex locus)
- GNAZ (G protein subunit alpha z)
- GNB1 (G protein subunit beta 1)
- GNB2 (G protein subunit beta 2)
- GNB3 (G protein subunit beta 3)
- GNB5 (G protein subunit beta 5)
- GRK3 (G protein-coupled receptor kinase 3)
- GRK6 (G protein-coupled receptor kinase 6)
- GSK3B (glycogen synthase kinase 3 beta)
- HSD3B1 (hydroxy-delta-5-steroid dehydrogenase, 3 beta- and steroid delta-isomerase 1)
- HSD3B2 (hydroxy-delta-5-steroid dehydrogenase, 3 beta- and steroid delta-isomerase 2)
- HSP90AA1 (heat shock protein 90 alpha family class A member 1)
- IL18 (interleukin 18)
- IL2 (interleukin 2)
- IVL (involucrin)
- JUNB (JunB proto-oncogene, AP-1 transcription factor subunit)
- JUND (JunD proto-oncogene, AP-1 transcription factor subunit)
- JUP (junction plakoglobin)
- KRT1 (keratin 1)
- KRT14 (keratin 14)
- LINC02210-CRHR1 (LINC02210-CRHR1 readthrough)
- MAP2K1 (mitogen-activated protein kinase kinase 1)
- MAP3K5 (mitogen-activated protein kinase kinase kinase 5)
- MAPK1 (mitogen-activated protein kinase 1)
- MAPK14 (mitogen-activated protein kinase 14)
- MAPK3 (mitogen-activated protein kinase 3)
- MAPK8 (mitogen-activated protein kinase 8)
- MAPK9 (mitogen-activated protein kinase 9)
- NCOA2 (nuclear receptor coactivator 2)
- NFKB1 (nuclear factor kappa B subunit 1)
- NFKBIA (NFKB inhibitor alpha)
- NOS3 (nitric oxide synthase 3)
- NR4A1 (nuclear receptor subfamily 4 group A member 1)
- NR4A2 (nuclear receptor subfamily 4 group A member 2)
- PARP1 (poly(ADP-ribose) polymerase 1)
- PLCG1 (phospholipase C gamma 1)
- PLCG2 (phospholipase C gamma 2)
- POMC (proopiomelanocortin)
- PRKAA2 (protein kinase AMP-activated catalytic subunit alpha 2)
- PRKCA (protein kinase C alpha)
- PRKCB (protein kinase C beta)
- PRKCD (protein kinase C delta)
- PRKCI (protein kinase C iota)
- PRKCQ (protein kinase C theta)
- PTK2 (protein tyrosine kinase 2)
- RAF1 (Raf-1 proto-oncogene, serine/threonine kinase)
- RAP1B (RAP1B, member of RAS oncogene family)
- RAPGEF3 (Rap guanine nucleotide exchange factor 3)
- RELA (RELA proto-oncogene, NF-kB subunit)
- RHOA (ras homolog family member A)
- SP1 (Sp1 transcription factor)
- STAR (steroidogenic acute regulatory protein)
- SULT2A1 (sulfotransferase family 2A member 1)
- TBX19 (T-box transcription factor 19)
- TCF4 (transcription factor 4)
- TFAP2A (transcription factor AP-2 alpha)
- TGFB1 (transforming growth factor beta 1)
- TLR4 (toll like receptor 4)
- TRIM28 (tripartite motif containing 28)

Gene set: WP_CORTICOTROPIN_RELEASING_HORMONE_SIGNALING
Corticotropin releasing hormone signaling
Exact source: WP2355
